Relations of Homo sapiens ZNF667 in curated interaction databases, through Pathway Commons

ZNF667 interacts with CDC37 (IntAct/BioGRID) [PMID 21900206]; CUL3 (BioGRID) [PMID 35563538]; KRTAP10-7 (IntAct/BioGRID) [PMID 32296183]; NAA40 (BioGRID) [PMID 33916271]; PPP1CC (BioGRID) [PMID 23080069]; SNRNP40 (BioGRID) [PMID 37689310]; VIM (IntAct/BioGRID) [PMID 30021884]; WDR5 (BioGRID) [PMID 33022573].